# FBXO7

Organism: Homo sapiens
Source: miEAA, NPInter mature

microRNAs (47):
hsa-miR-1285-3p hsa-miR-154-3p hsa-miR-190a-5p hsa-miR-190b-5p hsa-miR-21-3p hsa-miR-2115-3p hsa-miR-216a-3p hsa-miR-2278 hsa-miR-296-3p hsa-miR-301b-3p hsa-miR-3125 hsa-miR-3126-3p hsa-miR-3162-5p hsa-miR-32-3p hsa-miR-335-3p hsa-miR-362-5p hsa-miR-376c-3p hsa-miR-379-3p hsa-miR-4270 hsa-miR-4310 hsa-miR-4325 hsa-miR-485-3p hsa-miR-490-3p hsa-miR-493-5p hsa-miR-495-3p
hsa-miR-500b-5p hsa-miR-518d-3p hsa-miR-518e-3p hsa-miR-518f-3p hsa-miR-519a-3p hsa-miR-519b-3p hsa-miR-519c-3p hsa-miR-520c-3p hsa-miR-522-3p hsa-miR-523-3p hsa-miR-526a-5p hsa-miR-555 hsa-miR-570-3p hsa-miR-582-3p hsa-miR-589-3p hsa-miR-590-3p hsa-miR-612 hsa-miR-613 hsa-miR-760 hsa-miR-877-3p hsa-miR-9-3p hsa-miR-96-3p
